WAY-298373
Homo sapiens, Probes & Drugs

Targets (7):
- FTL (ferritin light chain): biochemical pActivity 4.4
- HPGD (15-hydroxyprostaglandin dehydrogenase): biochemical pActivity 4.95
- KMT2A (lysine methyltransferase 2A): biochemical pActivity 4.75
- MAPK1 (mitogen-activated protein kinase 1): biochemical pActivity 4.4
- MAPT (microtubule associated protein tau): biochemical pActivity 4.65
- MEN1 (menin 1): biochemical pActivity 4.75
- RORC (RAR related orphan receptor C): biochemical pActivity 4.68
